facilitates
Homo sapiens, Harmonizome dataset GeneRIF Biological Term Annotations

Set type: biological term
Association: gene-biological term associations from literature-supported statements describing functions of genes
Measurement: association by literature curation

Genes (774):
ATF7IP, BIRC6, TNFSF10, APOH, CDH4, NOX1, NUCLEOLIN, NLRP3, MYO1C, RTN3, LGALS7, AIMP2, TPPP, PCNA, EFNA2, CCN2, TERT, ZFYVE16, NPM1, YBX1, DVL2, RAN, CYBA, ATP7B, PKN2,
ABCB1, DNAAF5, TM4SF1, ABCA3, LAMA3, PRKCD, CAMP, DDR2, GTF2H4, KDM1A, CDCA8, ATF6, SOX10, BIRC2, ATF7IP2, SHC1, DKK1, FERMT3, RHOA, MYH9, HSD17B12, CTRC, PLAAT4, ZRSR2, SMC5,
MAP2K1, POMP, IGF1, GABARAP, RALB, TWIST2, EIF6, CORO1A, RHEB, TM4SF5, ATP7A, CYTIP, SFN, PTGIR, NR2E1, MSH5, PGR, IRF3, AXIN1, HNF1A, F11R, APLF, CDK1, TMPRSS2, AR,
ZBTB17, DERL1, APOA1, FOXA1, SOCS1, TG, RCHY1, TRAK2, LRRK2, NFKB1, SNAI2, CXCR1, MC2R, RHAG, LDLRAP1, DLL4, IL6, STOML2, RBBP8, PITPNM1, KPNA6, RPA2, BMP2, SPTY2D1, TNN,
FGF2, PPIP5K2, ABL1, PKD2, IPO7, DDX3X, LRP1, TGFB1, CDH3, BRCA1, DSG3, KMT5B, FOLH1, RAP1A, NHERF1, TRPC1, CCNB1, F2RL1, MCM4, HPSE, CLIP1, CCNA2, SHROOM2, NODAL, VEGFA,
FCGR2B, MIR509-3, DDX5, YWHAE, PTBP1, JAM3, NOTCH1, CX3CL1, RGMA, RAC1, SLC22A11, SCNN1A, ICAM1, CDKN2A, OLFM4, AIMP1, MYO10, SNCA, RABL6, SCG3, APOE, TCF7L2, TICAM1, EGR3, ETS1,
IKBKE, NCOA1, IL15RA, IKBKB, PTH1R, CRYAB, HJV, PLD2, BUB1B, PARK7, GRB2, CEACAM1, PTEN, RECQL5, F2R, SIRT6, PTMA, RAB4A, MED19, CRIPTO, FYB1, TRIM72, MIR149, SP1, KPNB1,
LIF, TSLIG1, HSF1, NEUROD1, KIR3DL1, ESR1, OPRK1, TAF1, CRB3, LFNG, MYC, MTA1, KIF5B, STARD3, LCN2, TMPRSS6, IL4, RFWD3, DCUN1D1, RECK, DIABLO, LMBRD1, POLR1G, SAA1, MAPRE2,
SNCAIP, CENPH, CD14, SSRP1, NCAM1, FAS, PTGS2, PRKCE, ILF3, RUNX1T1, GJB1, BACE1, KIF3B, KAT6A, WRN, CCNE1, TLR9, TAF12, SLC27A4, IL24, LPL, ABCA1, F10, SYNRG, ABCC4,
SLC9A3, UBE3A, RB1, STAT3, KDM4B, IL17A, TOP1, SLC12A2, SCUBE3, SDC2, TYMP, HTATIP2, EPHB6, ARF6, PLEKHF2, RCC1, NR5A1, PARP3, NOG, ATG12, PRDX2, TAF4, TGFBR2, AKAP5, RAB14,
MBD1, BCL2, EFNA1, SOX2, CD40LG, PF4, CDC20, ACVR2A, SALL4, MVP, BIRC5, DNMT3B, LMO2, CRP, IFNG, CXCL10, FOXO3, ERBB2, FOXRED2, AKR1C2, TAL1, CLCN5, SOD3, IFNB1, LRWD1,
EIF2AK2, SEC23IP, MED1, ITGB4, XBP1, CCR9, RIGI, SORT1, IL6ST, SLC23A2, DDIT3, DDX1, APOBEC3G, MMS19, NUDT21, FLT1, CHM, MATK, C1QA, PARD6A, BHLHE41, SRC, CXADR, TP53, HSP90B1,
GP1BA, SOD1, EPCAM, C3, PECAM1, SBDS, MTDH, LGALS3, CNTROB, MMP1, MIR23A, CR1, ATP1B1, MYOCD, DNAJC2, PRKCI, U2AF1, CYP17A1, TLR4, TGM2, RAB8A, IL13, CDK5, MMP7, UMOD,
ITPR1, LIG4, DDB2, IQGAP1, CD55, REST, CHRFAM7A, PRKDC, MAN1B1, SHC4, PPP1R15A, ACVR1, FOS, GPR37, DGKQ, INTS13, CSNK1A1, P2RY2, SLC11A2, COMP, PIK3R2, FSCN1, MSLN, IFNAR2, ATG5,
TBXA2R, ATM, S100P, TNFSF13B, FCGR2A, ADAM17, ACSL1, CNOT1, LEP, GFI1, HTT, STARD7, PRKN, SCO1, DNAJA1, IL15, MED26, LRRC59, CCS, LCP2, RBPJ, CLASP1, SMC1A, INHBA, PLK1,
ANG, YY1, TJP2, ABHD5, BACH2, LPIN1, NES, PEX14, FXYD3, MIR21, ANK3, GSK3A, HCFC1, SLC11A1, MET, SMARCA4, MTOR, BDNF, RCAN1, HDAC6, HLA-B, CDC45, NR2F2, ATP1A1, EDN1,
FOXM1, MUC16, NF1, SDC1, TRPV1, PLIN1, FGFR3, PACRG, EGF, ATP12A, RPA1, RAB32, RHOC, NOX4, BAX, AFDN, VIPR1, CAV1, GEMIN2, TOMM70, SPIRE1, VCP, SPP1, DYNLL1, BMPR2,
CSNK2A1, CLASP2, CCND1, HNRNPA1, SPIN1, TERF2, ABCD1, NAGPA, F3, SMARCA2, SLC16A10, RARA, HSPB1, IL1B, EPHA4, CDKN1A, HSPA5, CASP7, CHD1, MAP1LC3A, XRCC5, ABCG5, SCARB1, STATH, CARD11,
CEBPB, EIF2A, C1QB, RUNX1, ITGA6, H2AX, CHEK1, MME, SQSTM1, LIG1, ATP6V1C1, REV1, CARM1, SLC16A2, FGF1, XPA, EP300, JAK2, TNFAIP3, GSK3B, EGFR, TRIAP1, CASQ2, TLR1, UBE2I,
PALB2, RXRA, XPO1, HIF1A, IL10, PPM1A, LRAT, TNFRSF12A, CA2, NCOR2, MIR155, POLR2A, SHH, KMT5C, BRAP, CASP9, TRIM25, BICD2, MAD2L1BP, PRELID1, PML, CTCF, NPY, SNAP25, RASSF6,
MEIS1, EEF2, CDKN3, MYD88, RPAP2, AKR1C1, ZMYND11, SMAD3, ENPP2, FKBP5, KRAS, PLAU, TAF4B, PCLAF, MYLIP, NCF1, NEDD4, CAPRIN1, APP, HDAC4, KL, TP53BP1, ITGA5, DRD1, MYO7A,
E2F3, RAPGEF6, ATP13A2, TNIP1, HBB, PTK2B, COL2A1, ARB2A, BLM, KCNQ1, MAVS, KIF2C, INSR, TLR2, ALCAM, CPSF6, DAXX, AFTPH, XPO7, HLA-C, MAP1LC3B, CXCR2, PIK3CG, NFE2L2, NR2F1,
HOXA9, TBX21, PRNP, MAD2L1, MRE11, SLC10A2, KMT2E, SMN1, PRKCG, YWHAZ, NCOA3, DBF4, CXCL8, SLC47A2, SOX9, LDLR, RAPGEF4, PDCD6IP, SORL1, GJA1, XRCC4, NOX5, FMR1, VWF, IDE,
NTRK1, TFPI, ZFPM1, BAD, AGRN, GRK2, CHMP4A, PKD1, WDHD1, ERG, PDCD1, PDZK1, CD209, NEO1, GCNT1, LSP1, CCL2, CDK2, ATRIP, EDNRB, SUPT16H, ATOX1, TKTL1, MDM2, HACD3,
BMP4, TNIP3, IL7R, STAT4, MSC, STAR, TCHH, POU2F1, CLDN7, PAK1, IGF1R, KARS1, PHLPP1, SPRTN, EIF3L, DYRK2, GGA1, RALA, ITGB1, WDR83, CDC14A, SUMO1, SMAD2, CD46, NR4A1,
TNF, RAD51, RBL2, SLC23A1, CARD10, E2F1, DDX6, PDE4A, NOS3, PSEN1, RAPSN, WNT3A, MS4A3, SELENOW, GLRA1, EFNA5, POU5F1, CDC7, FASN, ZAP70, MAPT, FGF23, KPNA1, LIFR, TCF21,
APEX1, PKM, MCL1, RPS6KA3, SLC6A3, MANF, AKT1, LPAR1, SLBP, CTBP1, SIDT1, RPS6KA1, CREB1, TSHR, MSH4, SPRY2, SETDB1, RAB18, HDAC3, CLU, CD40, NR2F6, FGFR1, ABCE1, PIGR,
COPG1, EXO1, ADAM10, RAD50, LAMTOR5, KCNMA1, PLAT, IKBKG, CALR, XRCC6, PHF5A, ILK, ORC1, SIAH2, RAD52, NR3C2, STUB1, AHR, TFE3, HSP90AA1, ADRB1, MIB1, RELA, PLG, NSD2,
ITGA1, CFTR, DNMT1, CFLAR, NHEJ1, TBP, ATR, ANK1, KLF4, MMP14, STING1, TNRC6A, FASLG, FEZ1, TSPAN8, LEMD3, GLRX, NR3C1, MITF, DEK, TLE1, ACKR1, ANXA2, CLIC3, AP3M1,
UBTF, CDCP1, SMC6, C5, DEFB4A, SLC30A8, MIR122, TWIST1, CDH1, NGFR, TARDBP, CENPF, SLC1A3, LMNA, CENPA, CHRM3, MTUS2, BUB1, NBN, CSF3R, U2AF2, GP6, PRPH, SERPINA1, HMGA1,
CD44, CD36, ATG3, ERBB4, BBC3, VDAC1, ABCG8, SENP3, IL7, MIF, CTNNB1, EPAS1, RASSF1, NUFIP1, CASP3, FXN, SMARCB1, MAPK14, LOX, STIM1, SMAD4, PTPA, ROCK1, MRAP
